GO term: thermospermine catabolic process
Species: Arabidopsis thaliana
Database: Gene Ontology annotations
Description: The chemical reactions and pathways resulting in the breakdown of thermospermine.
Identifier: GO:1903602
Synonyms: thermospermine breakdown; thermospermine catabolism; thermospermine degradation
Parent terms: is a polyamine catabolic process
Aspect: biological process
Evidence codes: IBA biological aspect of ancestor

Genes annotated directly (3):
- PAO4 (polyamine oxidase 4): involved in, IBA
- PAO2 (polyamine oxidase 2): involved in, IBA
- PAO3 (polyamine oxidase 3): involved in, IBA
